Organism: Danio rerio
Source: FishEnrichr library GO Biological Process 2018
Set type: genes annotated to a Gene Ontology biological process

Genes (19):
- gpib (glucose-6-phosphate isomerase b)
- gapdh (glyceraldehyde-3-phosphate dehydrogenase)
- tpi1a (triosephosphate isomerase 1a)
- pgk1 (phosphoglycerate kinase 1)
- tpi1b (triosephosphate isomerase 1b)
- hkdc1 (hexokinase domain containing 1)
- neu4 (sialidase 4)
- neu1 (neuraminidase 1)
- pkmb (pyruvate kinase M1/2b)
- man2c1 (mannosidase, alpha, class 2C, member 1)
- slc3a1 (solute carrier family 3 member 1)
- neu3
- gpia (glucose-6-phosphate isomerase a)
- hk2 (hexokinase 2)
- dera (deoxyribose-phosphate aldolase (putative))
- gck (glucokinase (hexokinase 4))
- gapdhs (glyceraldehyde-3-phosphate dehydrogenase, spermatogenic)
- pkma (pyruvate kinase M1/2a)
- hk1 (hexokinase 1)

Gene set: carbohydrate catabolic process (GO:0016052)
